PMC9338531-13046 2022 2445 MOESM18 ESM.xlsx-AASE A549 KD-GeneID AR
Homo sapiens, Enrichr library Rummagene transcription factors

Study: PMC9338531
Set type: gene sets mined from supplementary tables of open-access papers
Resource: https://rummagene.com/

Genes (1520):
PLOD2, MYO6, INPPL1, BCAS3, MCM9, SLC47A1, PTMA, VMP1, SYNJ2, NDUFB10, CD151, PRXL2B, CNTNAP3, ESYT1, CHTOP, ACYP1, SH3D19, MTMR2, PTPN2, CTNND1, ERGIC2, NAXD, MAPKAPK5, ARHGAP26, MMP24,
PRR5, ACACA, AP1G2, SMAD6, PSG6, COQ7, SFSWAP, PAM, TNRC18, ZMYND10, GALNT10, ETAA1, MFF, RRBP1, IDE, POLE2, URI1, DDR1, FYN, GREB1, DOCK6, BCAT2, PAQR6, PADI3, DPY19L2,
RXRB, ZFAND4, KAT2A, DENND6B, EIF2B2, FBH1, KRT7, NPRL2, TMEM69, GALNT7, CAD, FKBP14, TK1, ITGA6, ERCC6, BANF1, TGDS, IRAK1, BCL2L13, SNX11, MAFK, UFD1, ABHD11, MPI, PPP6R2,
TCFL5, MATN2, TRIM27, YDJC, HACE1, SLC11A2, CREBZF, CDK6, WDR31, NUMB, CCND3, ASAH1, PROCR, MAGT1, RBCK1, PTBP1, GPCPD1, DGKQ, AMOTL2, INPP5K, TEDC2, SPAST, CCSER2, PPP6R3, MYO18A,
SMUG1, USP9Y, RFNG, MPDU1, SBF2, SLC2A8, TANC2, ABCD3, TBK1, AARSD1, UTP25, KIAA0408, OPTN, PSME3, MYPN, RPUSD3, AHDC1, MYCBP2, ORMDL1, TUBA4A, R3HCC1, ERGIC1, HNRNPH1, UBE2A, TCF7L2,
CASK, PYROXD1, TFPI, MZT2B, CHUK, REPS1, PFN2, SMARCC1, CSPP1, MTFP1, SLC75A1, CTC1, MMAB, HOOK2, ZNF207, MPP2, PARG, APBA2, NUDT22, SEPTIN6, PSG1, RIN3, FANCB, LRRC37B, NEK1,
JMY, STIL, DUSP11, ENTREP3, TGFBI, KIF22, ADGRG6, PLXNB1, NOP16, ESPL1, YWHAQ, CLASP1, LYST, NSMCE1, MGRN1, SMARCC2, HSPA12A, TIMM50, INO80E, KCNMA1, ELF3, CHERP, CLDND1, BID, SUGP1,
TMEM126B, MDM4, MEIOB, HMGB3, CEACAM5, PTBP3, CSNK1G3, CEACAM1, RBM47, EDA2R, SGCE, HUS1, AIMP2, FAM3A, SHC1, BBIP1, VPS29, ZNHIT3, IFT27, COPB1, LAMTOR2, VAMP1, TSG101, CSGALNACT1, IFT54,
ADCK1, REXO5, AFTPH, ZNF326, PREB, ZNF250, CENPV, CDK4, TRDMT1, CENPS, NAA20, EHMT2, MAPDA, MTRES1, THUMPD3, STK10, LRRFIP1, PNISR, DCUN1D2, PRMT1, RHOQ, COQ9, MRPL18, MAP2K2, PPIE,
AKR1C2, CRYZ, SLC25A36, BAIAP2L1, SHMT1, PRELID3B, KMT2D, TRIP11, LACC1, ZNG1B, ZNHIT6, GLMP, SSR2, N4BP2L2, APOL2, ANXA6, TTC13, LSS, CHCHD5, TRIM65, SMARCD1, DENND5A, UPP1, RBM6, MRPS18B,
PNPLA6, RBM27, ZDHHC20, AKR1C1, MGAT5B, HSCB, MFSD12, ENTR1, TMEM248, PSME2, SRSF7, SNAP47, DAP3, TLCD2, HM13, ADD1, RICTOR, DCXR, MAPK11, EVI5L, SULT1A2, DLST, POLG, MEIS3P2, UBE2D3,
PRKDC, MTCP1, TCEAL8, SNRNP27, SHKBP1, RAD51C, TRAPPC11, TMEM164, PCNX4, MARK2, GALE, AMIGO2, UCHL1, PAQR5, CDK10, RAB29, NELFB, PRP4K, NME2, DENND4C, TRPM7, SSBP3, PLEKHA1, SMARCA1, CDKL5,
GAL3ST1, ACTR1B, TROAP, ARHGEF18, LRRC49, TARBP2, VSIG10, PHACTR4, DNASE1L1, IMMP1L, PTK2, MNAT1, TPD52L2, CLPTM1L, MVD, UBXN1, RPL7L1, TYSND1, TNKS, LRRFIP2, RTEL1, XPO1, ASPH, POLR3H, PIF1,
SHARPIN, TACC3, CIB1, PTK7, KMT5A, COL27A1, ZMYND8, UBQLN1, LRRC75B, SENP6, EHBP1, HSP90AB3P, ZBTB1, MVK, CUEDC1, NFIB, LARP6, TJP1, CAMTA1, CPSF1, MARCHF7, MGME1, BOD1L1, KIF21A, HERC3,
USP14, SRC, TTC8, TULP3, BUB3, ASAP2, TNRC6A, TSPAN33, FAT1, ZC3H7A, CES2, RIF1, SPIN1, CUL9, PPP1R21, SYNRG, BIRC7, CMAS, MYO10, CCDC163, NPAS2, CYP24A1, CNOT6, ELP3, RBMS2,
POMT2, CTNNB1, NSMAF, CCN5, MAP4, TMEM51, RASA1, CNOT1, DCTN2, NT5C, CFAP44, SEPTIN2, PTPN4, CNTNAP3C, SUB1, SKA3, ACAA1, CTDSPL2, GPBP1, RELL2, REXO2, POFUT2, GAK, AKT1, SIDT1,
MECP2, SIN3A, ADAP2, NIPSNAP3A, POMT1, ATF2, SYCP2L, CLN3, RHOT1, TOP3A, ANKMY1, GOSR2, TEAD1, ATG4B, RMC1, PON2, ZFAND2B, ADGRL2, HOOK3, RPN2, WASHC2A, WDSUB1, IFI27L1, TTYH3, DNAAF9,
NECTIN2, BCL2L12, PARN, LRP5, CLEC2D, MED31, HCFC1R1, HACL1, CARS1, THAP7, MLX, NAB1, PLCD4, VPS37A, NONO, WNK1, MAN2C1, TSEN15, DDB2, SPEN, CIAO2A, CEP131, TUBGCP2, TERF1, TESK1,
ADAMTS16, CTBP2, EIF4E2, ANKLE2, ACBD5, ARF1, DRC10, CENPS-CORT, NME2P1, DNER, ANK1, MFSD11, CLDN12, TMEM179B, FCSK, SEC23IP, PADI1, STX8, ATP11C, MEGF6, MSI2, RPL30, FBXO17, ADARB1, WDR62,
KIFC3, CD47, SCAMP5, CTAGE9, TCIRG1, UIMC1, FANCD2, ENO3, HNRNPH3, ARHGAP19, AMDHD2, TOE1, APOL1, BIRC8, MEIS3, FLNB, SMC6, MRPS18C, SAXO6, VPS28, XIAP, CD44, GGCT, FGFR1, IARS1,
ZNF638, LZTR1, PDLIM7, GCLC, SLC35A5, EEF1A1P5, OGFOD3, TLE1, LTBP4, DPY19L2P2, NEDD8, NME4, TBCE, TLE4, MLST8, TAOK3, REV3L, BAP1, IL11RA, FUZ, POLR2G, NRCAM, CDK5RAP2, DSTYK, SH3KBP1,
ACSF3, ZC3H14, ZC3H11B, HIPK3, FKBP15, ZNF260, PPM1A, SULT1A4, HEATR5A, DROSHA, UPF3A, TMEM91, TMC6, ERCC6L, ALG1L2, GLS, STK38L, UQCC6, ANKRD13D, RALGAPA1, TRAPPC14, IMP4, NF2, TASOR2, SUMF2,
TGIF1, PGPEP1, IGFLR1, ASH1L, MBD1, TCF12, POLR2L, DGUOK, PROSER3, DZIP1L, ZDHHC23, KRT81, ANAPC16, SYNC, SLC35H1, MRPS16, NIN, ZNF185, SPAG4, SEMA4B, LSM2, LAMB1, LRCH4, CDK20, DEF8,
MCIDAS, ISOC2, MYL6, SLC25A29, MZT2A, SMC4, LAMA3, AARS2, KIF12, FAM131C, DMAC2L, SEC24B, PSEN1, RBM14-RBM4, LETM2, EGLN2, RAB4B, PCGF5, RPS25, MIA2, LARP1B, CHD6, NT5C3A, MCTP1, H3-3A,
MLLT10, CLHC1, C2CD5, CD40, NRL, TXNL4A, PEX10, POLB, ILF3, GOLGA4, LRBA, ZRANB3, ANXA2P2, CTAGE6, CCDC159, TMEM175, UBA1, STRN4, PACRGL, L3MBTL2, FAM107B, MAP9, PTGES3L-AARSD1, WDR45, GTF2I,
IST1, COQ8B, TMEM41B, FBRSL1, BPTF, RBM14, DDIAS, ETS1, LRRC37A3, TAB3, ACP1, TUSC3, LRRC37A2, PCED1A, FLNA, CCM2, IDH3B, TRAF3, PITPNM2, ATP5F1C, ITGB1BP1, VCF1, COMMD2, TAF1C, MTMR12,
HDAC3, CEACAM6, CARM1, L1CAM, VRK2, CENPN, CPNE7, PIP5K1A, BRD10, CRLS1, ARHGAP8, FRA10AC1, TOP1MT, GAR1, HAGH, CERS4, NRG1, DAD1, CTSL, RBM28, MPRIP, NIPA2, TPM2, LMO7, NIPBL,
RTKN, TXNDC11, RBM42, RER1, DPY19L2P1, PHKA2, CHTF18, CSF1, APPL2, MVP, SPART, TMEM14EP, CCDC125, HLA-DMB, HAX1, ZC3H11A, VKORC1L1, MBNL2, WDR44, CDC25B, S100A6, NAXE, MPG, CLASP2, TRIM56,
DENND1B, SMG5, MDH2, NUP62, MTMR3, MYLK, STAMBPL1, SEC22C, DVL1P1, NAP1L4, SLC51B, EDEM2, MICALL1, YIPF1, TAF10, ARNT, BIRC6, MAP4K4, PLAUR, PDE10A, BMAL2, ZDHHC7, NCAPG2, PARD3, PCDHGC3,
SNAPC5, ANKS3, BBOF1, LARP4, TECPR2, RNPEPL1, ALG3, TXNRD1, TMCC1, DHX37, DUS4L, SNX5, PARL, IGF2BP3, KRABD3, TRIP10, MAP3K7, UBE2D2, PHRF1, UACA, ATOX1, RHPN1, WNK2, BTBD19, PBXIP1,
WDR27, RPS14, NICN1, EIF2AK3, STK11, BANP, P4HA2, NBEAL2, NUSAP1, ARMC8, SFR1, H2AC8, DCAF10, ELOVL1, SLC9A8, BICDL1, EPB41L2, SPECC1L, MPPE1, ARHGEF16, ELMOD3, MMS22L, FBXL12, CMC4, VTI1A,
GDAP2, ERBIN, PRC1, RNF121, TMEM80, AFAP1L2, WBP1, TEX261, RPS29, NTHL1, ETFA, PLD3, INTS11, LIPH, SEC16A, SPTBN1, AKR1C4, DHX35, NALF2, ADGRF4, ANKRD11, PDS5B, SSRP1, IGBP1C, CDC42SE1,
CLSTN1, SSX2IP, SSH1, SIGIRR, IGBP1, TBXAS1, USP10, WDR7, DZIP3, RAD52, HDAC11, SLC12A5, ITPRID2, FSTL3, EIF4G1, MTG1, MAP7D1, RELCH, GIGYF2, MIB2, POP5, MTSS2, VRK3, BLCAP, PTGES3,
TPM4, PPIP5K1, DUS1L, MTERF4, ENO1, INTS3, ATL2, BTF3L4, ALDOA, MROH1, CA12, IRF3, NOVA1, SMARCD3, SNX14, PHC1, PLCB4, MIA3, THAP12, CHD1L, GIT2, BLTP3B, RPAIN, ARHGEF1, SPOUT1,
TSC2, FHOD3, PSG4, DOCK1, MPDZ, BRMS1, PLS1, CYP20A1, ST7, ATP13A3, HMBOX1, ARMCX6, MARK3, AKT3, WASHC2C, ZNF532, TMEM92, RPS6KC1, ZRANB2, BLTP2, GGA1, DPY19L4, MAN2A2, NCBP2L, FHIP2B,
PRKCSH, BORA, TOR3A, TCEA2, ULK3, BCL9L, EXOSC9, NFATC2IP, TCF25, APEH, ERF, GRB10, PFDN1, ELP2, FASTKD4, NQO1, STX3, HNRNPUL1, PLAGL1, SCARB1, NEMP1, GRAMD1A, APH1A, PDE4D, PCSK6,
SREBF1, GRIN2D, LRP3, MTMR1, ZNF880, DST, ADNP, RPP14, ISYNA1, EFNA1, PGAP2, MANBAL, NAV2, IFNAR2, ASNSD1, RNF31, SCAP, NAA25, HGD, CRCP, CTAGE15, TCF4, LRRC28, TEDC1, SLC18B1,
FAM13B, HERC4, COMT, YWHAE, MGST1, CHD8, CAPN15, MRPS35, CTAGE8, CASP8, SLC66A1, RPS8, LPCAT3, CCDC91, ZCCHC2, HIBCH, PLCXD1, ZNF263, RHBDL3, DPM1, STK25, SQSTM1, PLD1, EHMT1, DIP2A,
EFHD2, ADD3, UAP1, LETMD1, FCGRT, TECR, FHIP2A, ERCC1, DNM1, SMS, CTAGE1, ATPAF1, SPTAN1, PHF21A, VPS36, POC1B, CDC123, SLC29A2, CSNK1A1, LRRK1, DENND3, AGPAT2, NEDD4L, ITGA3, MPV17,
RAI14, MACROH2A1, KCNN4, IFI27, NCOA7, DNAJC24, EXOG, ADRM1, EMSY, IPO7, ZNG1A, LAMB3, PPP2R5C, MEIS2, TRAM1, TMEM14B, CEP70, ANKRD28, EZH2, SAE1, SNX1, TMEM14C, NAA11, TMEM161B, MAP3K9,
VHL, TMEM9B, KLHL17, LCA5L, KLHL7, CAPRIN2, KRIT1, UBE2G1, DNAJB4, CMC2, CD22, RAB10, GBA2, UBAP2L, COMTD1, RAB13, CLK1, LSM7, WDR11, IDH3A, LYPD1, HMG20B, LRRC37A, IMPDH2, ALDH3A1,
MELK, DMTN, PICALM, HSPBP1, TBC1D5, POLR3E, CYRIB, PIR, TMEM14DP, ELL2, ZNF7, ANXA2, TMEM126A, SMG7, SEC24C, CNTNAP3B, TNFRSF12A, CANX, HINT1, NBEA, STIM1, UBL7, MLH1, TTC3, OCIAD1,
SFI1, DIS3L, RUNX2, RABEP1, ECT2, SPG11, FBXO27, CBY1, ISCU, DNPEP, CLIP1, NOL10, PACC1, CTAGE4, MRPL55, STK26, CKLF, TAF15, REX1BD, RAD17, TALDO1, CCT7, EIF6, MSH5, DHRS4L1,
NUBP1, TPM1, CTSV, CDC25C, MYG1, PSG3, MBD5, ABHD2, PTPDC1, FOXM1, ZMIZ2, SNAP25, CD63, CUL5, PPT2, PAXX, U2AF2, EXOC2, COMMD7, HNRNPA2B1, ZNG1F, TMCO4, SPG7, PDHA1, COL4A5,
CALM3, FAM91A1, RDM1, RPS27L, CHMP2A, NME1-NME2, DPM2, RAB37, TATDN1, MACF1, NUMA1, CUTC, VPS54, ARHGEF11, TTC23, PIGF, VIRMA, RBBP9, PDLIM2, LPIN3, YIF1B, NPRL3, DEPDC1, PKM, EXOSC2,
TUBD1, IL6ST, SLC41A2, STAT1, TRAF7, CC2D2A, ZDHHC21, COPZ2, ATXN3, NDST1, ALKBH6, EEF1A1, DRG2, FBXW11, DDIT3, WDR74, ALG1, LRWD1, VLDLR, EFNA5, MED16, GABPB1, MAPK12, SENP7, ATG4D,
PCNX3, HDAC7, ASIC3, SPNS1, UBP1, ZNF687, GPATCH2, CIRBP, EPB41, SULT1A3, TRIO, ACTG1, PSG9, PRUNE1, CCNG1, ZNF420, APIP, SMARCAL1, CD46, SLC22A17, RPL23, SVIL, SYNE1, SLC46A3, SREK1,
ZNG1C, SLC25A32, RWDD3, AGAP3, HAGHL, FAM168B, CSRNP2, ELF4, TTC9C, PIGK, PSMC4, PLAU, RILPL1, CIAPIN1, TMBIM6, UPRT, AZI2, RRAGB, SAT1, TCF7, RO60, PRKAR1A, CCT6A, VEGFB, PHKA1,
FIP1L1, DHRS4L2, MFGE8, TBCK, DMXL2, CERS5, ETV6, PSMB6, ARHGEF10, MCCC2, CAMTA2, BECN1, TCAIM, RNH1, CYRIA, LDHA, PPP3CB, PBRM1, FAM81A, PTGR1, RPP40, RCCD1, CRIM1, ESYT2, MYO19,
CBX3, AP4M1, VEZT, HAUS5, NCDN, ARAP1, QARS1, OXSR1, AOPEP, ROBO1, IQGAP3, AP1M1, H3-5, EIF4G3, DLGAP4, HPS1, RHBDF2, STRADA, RBFOX2, SEC31A, ODF2, PLOD3, PHACTR2, PHLPP2, SLC24A1,
TUB, FTH1, COPS7B, SPATS2, NPAS1, OTUD7B, PRELID1, NUCB2, NAP1L1, DPY19L3, CUEDC2, CCBE1, UTRN, TUBG2, ICMT, ANAPC11, UROS, MRPL9, ITGB1, CCNL1, EEF1D, MYH10, NOL4L, CLCN7, HEXA,
ARMC10, EARS2, LRPPRC, DMKN, ATP5PF, DYNC1I2, TSPAN15, DMTF1, DHRS4, ANKRD10, AKAP11, CSNK1D, MEF2A, PXN, GMEB2, NAT9, PON3, IVNS1ABP, BMI1, GTF3A, RPL3, SPATS2L, GPATCH8, TMEM94, ZBTB35,
RBM4, LSM5, FNBP1L, CPSF7, TET1, USP4, IRF9, NEDD1, TPCN2, TBC1D8, DNM2, SBNO2, EIF4H, MTA1, ENOPH1, SCRIB, HYPK, DOCK5, SLC39A9, UBL5, PILRB, WDR20, RPL31, CCDC61, LMF1,
CTDSP2, HSD17B14, CRTC1, NEBL, CAPN7, CAMK2G, APBB3, SFXN4, P3H4, TSPAN18, SERGEF, SLC30A3, COMMD3-BMI1, NDEL1, FNBP4, KPNA2, ARHGEF28, MYO1B, STRIP1, STT3B, PTPN13, COMMD3, CEACAM7, RNF217, SH2D5,
ATP5MF, BLOC1S5, POC5, NIPSNAP3B, NDUFA3, CAP2, FAAP20, ADGRG2, RPS24, SCMH1, RBM5, PRMT3, DCUN1D5, WHR1, ABCC3, BCAR1, HSP90AB1, HIKESHI, ACOX1, PIGA, DYNLL1, PAPLN, PRRC2C, BAIAP2, FBXW5,
TMEM259, MFSD8, SH2B1, UCHL5, DOK4, DTNB, NEDD4, DENND4B, PBX1, PTPN3, LUC7L, SPG21, ACD, CARD19, LIMCH1, TRIM21, CYB5B, SIRT6, EXOSC3, MIGA2, TTI2, DDX17, FXR1, AUP1, SETD5,
CCDC191, CLCC1, SNRPB, HPCAL1, CDCA7, DVL1, AKR1C3, CAMLG, EVI5, STX2, PPHLN1, LRR1, TPGS2, MICAL2, DICER1, JTB, METAP1D, KLHDC4, COL7A1, CUL2, ENO2, DNA2, RBM25, GRB14, H2AC4,
SLC46A1, SYTL2, RECQL4, PSG7, GDPD5, ZNG1E, COA6, GTPBP10, MEIS3P1, IQSEC1, SAT2, SLC9D1, DOCK9, DAGLB, ZDHHC16, WDR35, TMEM205, HMGCR, PCNX2, HEXD, SULT1A1, FNIP2, SCG5, PSG8, PTPN20,
CCDC78, SMIM13, LMNTD2, SLC22A5, MYOF, HNRNPA3, DCLRE1C, TMX2, ZNF267, NLRC5, NDUFAF7, MYBBP1A, FKBP10, FN1, MUS81, KXD1, RMDN1, VMA22, NCBP2, RIBC1, SLC25A39, PWWP3A, PSMB3, BAX, H6PD,
TKFC, RFWD3, FADS2, IDS, SH3TC1, KTN1, AFMID, RAPGEF6, FOXK2, NETO2, EPB41L1, ABI1, SMIM7, PIGT, ATXN2L, CCDC24, MICALL2, SEC13, UQCC5, SLC47A2, TMEM120A, ENDOV, IFI27L2, OSBPL6, EWSR1,
NSFL1C, NEXN, POLL, AKIP1, SEC61A2, ARL16, PAN3, CROCC, RNF146, ARRB1, MYO9A, PUF60, P4HA3, PUS1, MRPL11, PRMT2, MARCHF6, KIF13A, RABEPK, FYB1
